Organism: Homo sapiens
Source: Gene Ontology annotations
Aspect: biological process
Evidence codes: IBA biological aspect of ancestor; IEA electronic annotation; IMP mutant phenotype

Genes annotated directly (1):
- GPX1 (glutathione peroxidase 1): involved in, IMP PMID:12810669; IBA; IEA

Genes annotated directly: involved in, IEA (4):
- SOD2 (superoxide dismutase 2)
- SELENOP (selenoprotein P)
- ALAD (aminolevulinate dehydratase)
- TXNRD2 (thioredoxin reductase 2)

GO term: response to selenium ion
Any process that results in a change in state or activity of a cell or an organism (in terms of movement, secretion, enzyme production, gene expression, etc.) as a result of a stimulus from selenium ion.
Identifier: GO:0010269
Parent terms: is a response to chemical
